microRNA set: IKBKB
Species: Homo sapiens
Database: miEAA, miRTarBase mature

microRNAs (10):
hsa-miR-451a, hsa-miR-151a-3p, hsa-miR-199a-5p, hsa-miR-497-5p, hsa-miR-200c-3p, hsa-miR-503-5p, hsa-miR-218-5p, hsa-miR-200b-3p, hsa-miR-335-5p, hsa-miR-148a-3p
